Gene set: PRMT6
Species: Homo sapiens
Database: Harmonizome dataset Pathway Commons Protein-Protein Interactions
Description: protein arginine methyltransferase 6. The protein encoded by this gene belongs to the arginine N-methyltransferase family, which catalyze the sequential transfer of methyl group from S-adenosyl-L-methionine to the side chain nitrogens of arginine residues within proteins, to form methylated arginine derivatives and S-adenosyl-L-homocysteine. This protein can catalyze both, the formation of omega-N monomethylarginine and asymmetrical dimethylarginine, with a strong preference for the latter. It specifically mediates the asymmetric dimethylation of Arg2 of histone H3, and the methylated form represents a specific tag for epigenetic transcriptional repression. This protein also forms a complex with, and methylates DNA polymerase beta, resulting in stimulation of polymerase activity by enhancing DNA binding and processivity. [provided by RefSeq, Sep 2011] (NCBI Entrez Gene Database, 55170)
Link: http://www.ncbi.nlm.nih.gov/gene/55170
Set type: interacting protein
Association: protein-protein associations from low-throughput or high-throughput protein-protein interaction data
Measurement: association by data aggregation

Genes (108):
KIF9, NOSTRIN, HOXA5, LINC02875, SERGEF, H3-5, BMP3, GTPBP2, H2AC1, SRGAP3, MNDA, NR1D2, PCGF5, H2AC25, SPATA22, LENG8, GBE1, AFG2A, TRIB2, MRPL38, SPSB1, H4C6, H2AC12, OAS1, THEMIS,
SNF8, FYCO1, H2AC6, FBL, METTL27, NEFL, SMAD9, BLZF1, H2AC13, MTF2, RASSF2, H2AC7, TMED5, GRHL3, SPIN1, PELO, WDFY3, SLU7, TEX35, MED28, NDUFB5, LOXL4, H2AC19, AUNIP, TDO2,
MALT1, ZNF57, CETN2, KLHL20, SSX2IP, AK8, HNRNPH2, RAC1, DCAF16, H2AC21, AP1G2, ID2, H2AC14, ZNF557, UBXN10, TSC1, DNALI1, DNAJA3, HNRNPA2B1, HESX1, PEX7, UBR7, LDHAL6B, MLC1, KIAA0408,
H2BC21, HOXA1, FIP1L1, SMARCD1, ASB3, HOXC4, CDCA4, H3C15, STARD10, FYN, GSTCD, HMGA1, PSMD11, ELAVL1, H2AC20, GAN, HMGA2, ATG5, FKBP7, PYCR3, ZNF436, BCAT1, PIAS1, RAD17, PABPC1,
ATG16L1, C8orf74, H2AC4, PYGO1, SUV39H1, OPA3, ZSCAN9, H3C2
